Disease: clinical depression
Species: Homo sapiens
Database: DisGeNET, curated associations
UMLS: C2362914
Class: Mental or Behavioral Dysfunction

Associated genes (6):
- FKBP5 (FKBP prolyl isomerase 5): score 0.31; PSYGENET; 1 papers
- MAOA (monoamine oxidase A): score 0.31; PSYGENET; 2 papers
- ATXN1 (ataxin 1): score 0.31; PSYGENET; 1 papers
- ITGAL (integrin subunit alpha L): score 0.30; PSYGENET; 1 papers
- NPY (neuropeptide Y): score 0.30; PSYGENET; 1 papers
- PRNP (prion protein (Kanno blood group)): score 0.30; PSYGENET; 1 papers
